Organism: Mus musculus
Source: Gene Ontology annotations
Aspect: molecular function
Evidence codes: IDA direct assay

Genes annotated directly (1):
- Pou5f1 (POU domain, class 5, transcription factor 1): enables, IDA (occurs in nucleus) PMID:23798425

GO term: histone H3K56ac reader activity
A histone reader that recognizes a histone H3 acetylated at lysine 56.
Identifier: GO:0140129
Parent terms: is a histone H3 reader activity
